Organism: Homo sapiens
Source: Harmonizome dataset GO Biological Process Annotations 2023
Set type: biological process
Association: gene-biological process associations from curated gene annotations
Measurement: association by literature curation

Genes (14):
- ABL1 (ABL proto-oncogene 1, non-receptor tyrosine kinase)
- ABL2 (ABL proto-oncogene 2, non-receptor tyrosine kinase)
- ECSIT (ECSIT signaling integrator)
- FDX1 (ferredoxin 1)
- FDX2 (ferredoxin 2)
- GZMA (granzyme A)
- HDAC6 (histone deacetylase 6)
- HP (haptoglobin)
- MT3 (metallothionein 3)
- NOD2 (nucleotide binding oligomerization domain containing 2)
- OXA1L (OXA1L mitochondrial inner membrane insertase)
- SIRT4 (sirtuin 4)
- SLAMF8 (SLAM family member 8)
- SZT2 (SZT2 subunit of KICSTOR complex)

Set: regulation of oxidoreductase activity
Any process that modulates the frequency, rate or extent of oxidoreductase activity, the catalysis of an oxidation-reduction (redox) reaction, a reversible chemical reaction in which the oxidation state of an atom or atoms within a molecule is altered. One substrate acts as a hydrogen or electron donor and becomes oxidized, while the other acts as hydrogen or electron acceptor and becomes reduced. (Gene Ontology, GO_0051341)
Link: http://amigo.geneontology.org/amigo/term/GO_0051341
